Disease: gonadoblastoma
Species: Saccharomyces cerevisiae S288C
Database: Alliance of Genome Resources disease annotations
Description: A cell type benign neoplasm that is composed_of a mixture of gonadal elements, such as large primordial germ cells, immature Sertoli cells or granulosa cells of the sex cord, and gonadal stromal cells (which comprises the granulosa, theca, and fibrocyte cells).
Identifier: DOID:3301
Synonyms: gonadoblastomas
Parent terms: is a cell type benign neoplasm; is a endocrine organ benign neoplasm; is a blastoma; is a 46,XY complete gonadal dysgenesis; is a Germ Cell and Embryonal Neoplasms; is a Gonadal Tissue Neoplasms
Evidence codes: ISS sequence or structural similarity

Associated genes (1):
- PHO8 (alkaline phosphatase PHO8): implicated, ISS based on ALPG (Hsa) PMID:25860149
